Organism: Rattus norvegicus
Source: Gene Ontology annotations
Aspect: biological process
Evidence codes: IBA biological aspect of ancestor; IEA electronic annotation; ISO sequence orthology

Genes annotated directly (4):
- RT1-Da (RT1 class II, locus Da): involved in, ISO
- RT1-DMb (RT1 class II, locus DMb): involved in, ISO
- RT1-Db1 (RT1 class II, locus Db1): involved in, IBA; ISO
- RT1-DMa (RT1 class II, locus DMa): involved in, IEA; ISO

Genes annotated directly: involved in, IBA (5):
B2m, RT1-Bb, RT1-Ba, RT1-Ha, RT1-B

GO term: peptide antigen assembly with MHC class II protein complex
The binding of a peptide to the antigen binding groove of an MHC class II protein complex.
Identifier: GO:0002503
Parent terms: is a peptide antigen assembly with MHC protein complex; part of MHC class II protein complex assembly; part of antigen processing and presentation of peptide antigen via MHC class II
